hsa-miR-4713-3p
Homo sapiens, Enrichr library TargetScan microRNA 2017

Set type: predicted targets of a microRNA
Resource: http://www.targetscan.org/

Genes (1735):
PAQR9, WIPI2, MLXIPL, TENM4, CCDC3, SMIM12, DERL3, SETD4, TNFRSF11B, SIRT1, GTF3C5, WASF2, RPUSD1, EIF4EBP3, FXR1, NDUFA13, CYTH2, ZFP1, ZNF688, CCDC69, PRPF40A, ABCD1, SLC41A1, COTL1, NOTCH3,
FLOT1, P2RX5, USP14, GPR173, CLXN, PROP1, ZMYND11, CRAMP1, CYP2U1, FXYD6, VPS39, PPFIBP1, LRRC32, GLCE, MANBAL, TROAP, ZNF215, LPIN1, SAMD12, NOVA1, ZNF407, CDKN2B, DNAJC21, SHISA7, PRKAR1A,
SRGAP1, GNB5, HNMT, SVOP, HPCAL1, MKLN1, DLGAP2, RAI1, SLC25A37, IL6ST, EBLN2, LIFR, F11R, MAPDA, ETNK2, RAB22A, SRR, PDXK, VANGL2, ODAD1, HP1BP3, GIPC3, NR1I2, GIMAP1-GIMAP5, PDGFRB,
LTBP2, MLEC, KLF8, ATXN1L, INTS9, DAGLB, MTHFR, AQP6, CCNF, PPEF1, UNC13A, LCE1A, DOCK8, SPCS2, SP1, DDX52, SENP1, PGK1, KLF11, BRCA1, RPAIN, LDAF1, DOCK8-AS1, PAG1, TFDP2,
CLDN18, MEF2C, C19orf12, HLF, VASH1, RNF157, RPGR, CRTAP, HUNK, RASSF2, INAFM1, TGFA, DCX, COMMD9, BUB3, RHBDL3, EHMT2, MFAP3L, MYOM3, CDH17, EHF, WFDC13, MDGA1, PAX8, SUV39H2,
SHISAL1, ANKRD33B, TRIM21, PAK2, MAP3K2, TPM1, NSFL1C, DLG4, CRB2, CHD5, NOM1, CARNMT1, HEATR1, MID1, KCNA7, ARHGEF18, ATP11A, PDGFB, AP1S3, POTEM, CCL17, ACSL5, ASPH, IL16, TGOLN2,
SLC46A2, VPS13C, SIKE1, FBXL16, INTS3, CD59, CHRNB4, MISP, RASGEF1B, LIMCH1, SH3BP5L, RBM19, PTPN18, PBXIP1, LONRF2, TUBB1, CNTNAP3B, AHI1, MMAB, NDUFS1, SUSD6, PLAGL2, SPIB, TLN2, COX15,
TXLNA, SYN2, PEX13, UMODL1, EXOC7, ENKUR, SH3BP4, SLC35E2B, PTGS1, NOXO1, PCGF2, CACNA2D4, DCTN5, DAZAP1, PEAK1, PGAP6, NRL, RXRA, CRTC1, SURF6, ZNF185, PNPO, GDPD5, ANKFY1, ZNF652,
C5AR1, LTN1, TBC1D22A, CCDC137, GPR83, WNT4, HS6ST1, OPLAH, REST, P2RX2, MKNK2, RRP15, CERCAM, CCND1, MAP3K3, HEPACAM, TENT5B, LMCD1, GJA3, OVOL1, SEC14L3, DBF4, PPP2R2C, HOOK3, MC2R,
LMOD1, FAM110C, HECTD4, GPR107, JRK, PALM2AKAP2, CYTH4, HES2, GREM2, JCAD, CCDC92, AP3D1, GPAT4, SYT13, ODF2L, CHST10, PDCD1LG2, CXCL9, CORO2B, GPI, CAPN10, GJC1, GPSM3, ZNF621, NSD2,
WBP1L, APH1A, LCN10, CCNG2, GLDN, LILRA2, SLC38A12, KCNA5, TINAGL1, GAS7, BDH1, AHCYL1, LAMTOR3, SEC22C, JADE2, FCGR2B, MCTS1, TP53I11, USP47, WDR47, C17orf107, RPA1, PLA2G2F, KDSR, ZNF561,
NEDD8, SPRED3, PIRT, FGF11, KBTBD6, ZDHHC18, ADCY5, FBXO45, SDHAF2, TEAD1, CDC42EP2, AQP5, ASGR2, ACTG2, ABLIM2, ACE, IL25, HLA-DPA1, SLC9A1, ASXL2, CD2BP2, KRT71, GTF3C2, ZNF670, SLC5A7,
CFL1, TVP23C-CDRT4, ZMYM2, CYSLTR2, USP40, FOXE3, EIF4A1, DDX18, LIMK1, CNGB1, BNIP1, SDC4, OSGIN1, DOCK5, LY6D, GINS4, KDM1A, HEY2, KPNA6, ZDHHC8, GPR155, CIDEB, AMT, CNOT8, EHD3,
ATG5, NIPAL3, EPS8L3, SPTLC1, SPECC1L, LRRC15, APLNR, MGLL, ALK, EPHA7, LYNX1, HTT, ZNF786, KBTBD4, LIF, PHC1, AMOTL1, AGER, SOX12, CLLU1, TRARG1, ERC1, RHPN1, KIF2C, PTGER3,
MFGE8, SACK1E, FAM199X, CDS1, DCAF4, INPP5E, TACC1, NLE1, GNG7, CYB5D1, NUTM2G, GPX1, GPIHBP1, BORCS8, NELL2, CDK18, MPP2, SHPK, TNFRSF8, ZNRF1, POU3F1, PTGDR2, DTX1, PDPR, PEX6,
SETDB1, IKBKE, DBT, RAP1GAP2, AKNA, ELAVL3, GATAD2B, ATP5MF-PTCD1, NUFIP2, LIN52, HCN4, RNF4, TMEM154, TNK1, CDCA8, GNAO1, NALF2, PLVAP, FGD6, HSP90B1, SLC39A9, PNMA8B, ALDH3A2, BOLL, SMG9,
CA12, OGN, ATP2B1, LTBP1, TRPV3, NOTCH4, H2AJ, CES2, ERBB3, ADGRG5, SMYD1, CREB3L2, KIAA0930, ITCH, GNPNAT1, PPFIA4, STPG3, CCDC30, TMIGD2, ADM2, FGFR3, HOXA5, MTMR12, CDK12, ARSD,
ERLIN2, RPS6KA1, DNAJC11, PIK3R5, PHF14, CTXN1, ADGRF5, CCNY, SCD5, NEUROD4, RPL27A, CHRFAM7A, PHACTR2, ALKBH1, H4C15, ANKS6, THNSL2, CLDN15, C1QTNF6, ZFHX4, CPLANE2, PDAP1, TRAPPC9, PPTC7, KASH5,
RAB27B, CD274, TMED5, TSPAN11, ZNF280D, RASSF5, UBE3B, PTGIR, SLFN5, CYP4V2, TMED10, PGM3, CNKSR3, XPR1, BST2, SH3PXD2B, INSL3, TMEM120B, B3GAT1, EPHB3, MCMBP, PRKAR1B, KLHL18, CENPL, NDRG1,
TRAK1, UCHL5, KRT14, CYFIP2, CCN5, LAMC2, CAP1, MXD4, TCF3, ZDHHC9, LINC02902, ISY1, CUX1, ST8SIA3, KY, STK35, KCNJ5, MAP7D2, CELA3B, HSPA5, MAST4, CCDC144A, NXPH2, C5orf15, LPIN2,
S100A7A, GNE, C8orf82, PSAPL1, UPP2, HLA-DMA, ILDR1, GPR6, KDM8, SLC24A2, UCP2, POLA2, NAPG, KPTN, KCNB1, GAP43, KCNAB2, CALU, DACT1, F10, ZDHHC22, C6orf136, H2BC5, FSTL3, MOCS1,
GRIN2A, CDH8, C16orf82, ZNF784, B3GNT6, CX3CL1, RABAC1, LCE5A, ROCK2, PKP1, RNF175, KSR1, PPP1R13L, MRPS2, MMP1, SRSF12, USP6, ZBTB7A, IGLL5, C1QTNF2, DEFB126, UBE2Z, SAXO6, LILRA6, LONP1,
MYCBP, MAP7D1, CD5, SUDS3, KCNAB3, TUFM, GNA12, CNGA2, MTX3, CLUH, ZDHHC5, PANK1, KCNC1, NEK9, AGFG1, TTLL11, SLC46A3, CELA3A, ZNF264, FAM168A, ZNF232, STEAP2, AQP7, FGF23, NAB2,
ARHGEF11, SLC39A4, CHD2, PDCD1, PARM1, ARID1A, KCTD10, HOXB6, SUMO1, SNX22, PDE7B, DUSP9, PAFAH2, ASB1, LY6E, EDN3, CARINH, TACR1, FARP2, HMGN5, CD83, SLC25A23, KCNN3, TMOD2, OAS3,
CNNM4, RNASE3, PMM2, TRIM2, STIM1, TAF8, CNP, MME, GPX6, MAPKAP1, WDR27, TRANK1, STUM, MICOS10, HNRNPA0, MAB21L3, SLC7A5, CD4, DRAM1, HBQ1, PPT2, SETD5, PLXNB3, TMEM268, GNPDA1,
XAF1, CPB1, TRPM4, HTR2C, PTDSS1, TMEM94, TMEM179, UBL4B, HK1, GXYLT1, ATXN1, CNNM2, PSEN1, MICU3, APRT, FLT1, NLRP1, SCUBE2, TRAF3, PLGLB2, CDC73, KIF20B, CLIP3, MFSD12, PPME1,
UTRN, ADSS1, CDH23, CYP11B2, SIK3, STX6, LPCAT2, C2orf68, RCN1, LEPROT, MAP3K13, CCDC149, IGF2BP1, NPAP1, TCHP, ECE1, FOXD2, PLD6, CNTNAP3, SLC20A2, INSR, SLC36A2, SNX21, EPN3, CASQ2,
LAMA4, ZNF787, CELSR1, MSRB3, ZC3H14, SPOCK2, TRAK2, TBC1D14, SLCO1A2, SHPRH, MRPS34, DCHS1, ZNF708, THPO, HMCN1, SPACA7, CACNB3, SPNS1, SFTPC, AGPAT4, CEACAM7, CHST11, PTGR3, BCL2L11, DPY19L4,
SEPTIN4, SRRM4, MTAP, CSF1R, FSTL1, RGCC, KRI1, RAB11FIP5, JMJD6, LARP4, HSDL1, SCN2A, UPK1A, FCGR2A, ENHO, AP2M1, VPS52, RASL12, LRRK1, STC2, SH3TC2, ZNF22-AS1, CYP19A1, BFAR, TRAF5,
ALDH1L2, TDRKH, ELF2, LMX1A, GFAP, PPP1R15B, GOLGA7B, PPP1R12B, EHBP1L1, MPIG6B, CCDC88B, PITPNA, KIF1B, MRPS18B, MYCL, CFLAR, PPRC1, ATXN7L1, EPHX3, XKR8, KLHL22, PTCD1, ELAVL1, PEX2, PRR18,
ATMIN, LEPR, CDON, TMEM139, CASP14, MBTPS1, SH2D2A, PAPOLG, NUMB, ZNF10, AP3M1, BTBD7, CDK3, NTN1, SCML4, PGPEP1, ZNF169, CYTIP, PTPRE, ZNF875, MRTFA, VTI1A, RGS6, CRISPLD2, RTL6,
ATG12, ABCF1, CYB5R5, CREB1, VANGL1, TTF2, IL20RA, RAB3IP, ETV6, AQP1, MBOAT2, DUSP13B, KIAA0513, WWP2, TENT5C, KAZN, CD55, CLCN4, F13A1, RDH12, C1QL3, ADD1, CYCSP5, PGCKA1, KLHL25,
SLC16A2, B3GNT9, CABLES2, ZNF362, CELF3, KSR2, SOX13, TGFBR2, IFT46, EZR, NCAN, GGCX, HYCC1, CELF2, WEE2, NCS1, AFAP1, SETBP1, NPAS4, GDF7, BOK, P2RY8, CELSR3, PBRM1, KLRG1,
RNASEH2C, C1QTNF8, STARD10, VSTM4, NEBL, LYRM7, GSG1, SLAMF6, CBLN3, MECP2, FRZB, PRX, OTUB2, NEK5, TFEC, OSTM1, GLG1, TLE3, NUDT21, EYS, CXCL12, NF2, PTPN11, RBPMS, CPN2,
SEC14L1, UBE2H, PTPRT, IL17RA, ACOXL, FANCC, PTGDS, MYL9, IL2RB, LIMK2, GRIP2, TSTD2, APOL3, ANAPC16, SLA2, TSEN34, ZNF780A, LIMD1, CHAC1, PRKN, NIBAN1, COG5, STRN, ICOSLG, ONECUT2,
DNAL1, KIAA0319, TMEM184A, MYF6, ENTREP1, PSMD14, SACK1F, MORN4, RBM33, CYB561A3, LRRC2, MOB3B, ZNF562, ADAP2, HAND2, DRC8, DECR2, SLC12A6, ZNF592, ADAMTS9, SYNPO, ZNF154, KCNK4, DGKD, KDM5A,
FLRT2, FBXO41, NEURL1, MYLIP, CLMN, FAM117B, NANOS1, SEMA7A, MRPL30, SOHLH2, GIPR, TCF21, PPP6C, BNC1, ZNF609, ANTXR2, NR2C2, APLP2, GPC4, OSBPL7, KIAA1671, RAB37, TMED2, OXSR1, ITLN1,
FNBP1, KRTAP17-1, SLC39A2, CAMKK1, IRF8, RASGRP1, BACH2, BNIP5, GABRB3, RIMS3, HS3ST4, UBE2G1, RAB6B, MIER3, CPNE1, DCLK1, PCDH18, PPM1F, PARVA, RPP25, TAL1, DENND2D, DHX35, ANKRD23, MCRIP1,
MICALL1, EIF4EBP2, BAIAP2, PIP5K1A, FAM153B, BLOC1S3, TEK, GOSR1, KCNJ1, PATE1, CYP11B1, CBX7, PRKAB2, ELP5, DENND2C, POLR2F, KCTD17, NKX2-5, ADCY6, SMOC1, DDTL, CDR2L, PRMT6, COL5A3, ZGLP1,
CCDC22, METTL21A, ILF3, SPRING1, LZTR1, RFC3, MMP15, CCNJL, GPR180, DDIT4L, LHFPL5, IBA57, ASIC4, KCNJ12, TMEM108, GPR37L1, TIMCC, UBR2, DGCR2, ARHGAP26, SHISA9, FBXO32, N4BP1, KANSL1L, TAOK1,
TSHZ3, KCNIP3, ARHGAP1, C2orf15, FECH, SETD7, SRXN1, DDX31, GALNT12, DHTKD1, RERGL, OR4A5, ADAMTSL1, GAMT, PRR29, SLC9A8, LMO4, HLA-DOA, ERCC8, EPOR, USP4, DMPK, CYBRD1, FMOD, ALPG,
BSN, SMC1A, SERPINA6, CZIB, BICRA, SORT1, SIN3B, KMO, SOD2, ERBB4, CCNJ, RGMB, ZNF793, TMEM150C, HNF4A, SDC3, C11orf58, NECAP2, PHF19, BCL7A, GUCD1, RNF170, RNASE2, CRACD, NEUROG1,
SGCD, SELENOT, TRAPPC14, RBM41, ZDHHC3, PHC3, IER5L, ANAPC2, GYS1, GRSF1, BOC, POU2F3, NIBAN2, IFNG, ILDR2, DISC1, GIMAP2, ESYT2, TNFRSF1B, SLC45A3, SMURF1, ZEB2, SEPTIN12, RBM4, MSLN,
DCUN1D1, REEP6, PAQR8, VPS36, RFFL, SEMA5A, SNW1, RNF152, ZIK1, SUMF1, PLGLB1, EPHX2, IL11, IQCH, NCAM1, OSBP, EYA4, ECHDC2, PRMT2, IGFBP3, GPRASP1, PREX1, GABRG2, TLR4, TAFA1,
DGKE, FOXK2, FAM222B, CACNA1I, CD6, APOBEC3F, SLC5A10, PTPRJ, CNTN2, ZNF862, TMEM182, AMPD2, DUSP22, ARNT2, GRIA1, ZFP90, PDPK1, MLKL, CD300LB, CDRT4, SH3PXD2A, RREB1, ORMDL3, ARSI, SOX2,
SYTL4, LZTS3, KIF21B, IKZF1, TTPAL, PCSK1N, SNX1, GEMIN7, CEBPG, MAP7D3, SF3B3, TSPAN9, GPR82, RLIM, ZYX, SERTAD3, LGSN, BTN2A1, TFAP2E, SRL, JAKMIP2, CASKIN2, TCEANC, CALM3, KCNMA1,
ASF1B, IL17REL, GOSR2, ZDHHC15, PLEKHG6, FPR3, TRIM25, F2RL3, COQ8B, FARSB, ADGRG2, PGAP1, SPAG9, PRRT1, NDE1, CELF5, ETV7, ABHD15, CDHR5, ITPK1, POC1B-GALNT4, CACNA1E, SYNCRIP, ITGA5, SMO,
DMRTA2, TSPAN1, SPATA2, HPCAL4, P2RX6, ZNF674, PRR15L, MMP25, CDC50B, EIF5A2, TP53AIP1, FBXO2, CACNA1C, BNC2, ZSWIM4, WDR43, JAM3, HNF4G, ZNF24, CRCP, DCAF7, UBA7, RNF41, ZMPSTE24, UMPS,
LEMD2, PRKCI, MARCKS, CHRNA2, PHF21A, HNF1B, STX3, ERP44, TAF9B, STEAP1B, CCBE1, HNRNPA3, PRDM15, PRR14L, PTBP1, MSANTD1, ENTPD7, GZF1, CSRNP3, CLDN10, KLF16, N4BP3, TRPV6, LCE3C, SLC7A8,
PAX5, TNFSF14, PHF24, UGT3A1, NPTXR, NMUR1, SRSF1, HIP1, WDR31, DRC4, EDEM3, NRIP3, AGBL4, PAQR3, MACC1, FEV, SLC17A9, CHMP6, GALNT10, FAM221B, RNGTT, GRIA3, MYO19, ITGAL, SNX29,
NDOR1, SLC6A19, ENO2, SOCS4, TMEM231, SMYD5, INKA2, SYNPO2, SIDT2, ZNF146, AURKB, CD1D, ANKRD34C, MRRF, PNPLA5, LDLR, PPP1R16B, GSTA4, SSC4D, PEX5, SLC25A44, NKX3-2, CHRNE, PHF1, VCP,
PDGFRA, KALRN, ACTN3, PPARA, PDP2, GRM5, NUP210, ULBP1, SLC13A5, SP8, IRAK3, FOSB, CCNB1IP1, ITGA3, MPPED2, DIPK1B, RAB36, SDF2, ESRP2, MRI1, SSX5, HEATR3, POLR1D, STK17B, RHOT2,
MRPL11, MAPK14, GNS, CBX5, SYNDIG1, NSUN4, DEDD2, XK, LRRC27, KRT74, RNF40, MUC17, OPHN1, ESR1, IGLL1, STARD8, SYT11, TEX22, ANKRD26, NUTM2D, CYP26B1, CYREN, TACR2, BBIP1, GPR4,
C11orf86, TRH, SIAH3, ASIC1, ZNF275, STAC, DNAJB5, TMEM105, ASH1L, SMAP2, MFSD8, CCDC85C, PRKD2, LAMC1, H4C14, DCTN4, INTS1, TRAM2, BDNF, SNRNP27, PSTPIP2, LLGL1, SEL1L, KCNS1, CCDC88C,
THAP7, OLIG1, PHYHIP, ZNHIT6, DEF6, TTC17, CNTNAP2, KCNH3, C12orf43, UNKL, CLDN2, PIM1, VWA2, CTF1, SMARCE1, ANKHD1-EIF4EBP3, STC1, DENND11, HOXB13, TTC28, ZNF81, ZNF780B, BRPF3, SLC25A29, AP3M2,
NEK8, EIF4E3, CHRNA7, CACTIN, ATOH8, TDRD1, PEPD, SLC6A2, CLIC5, IST1, SZT2, TPRX1, FYCO1, LDOC1, COMMD2, GOLGA7, ABL2, TNC, MTMR9, SUGP2, ZFR2, RAB3B, GFRA1, IRGQ, KRTAP5-8,
BABAM1, ANKRD28, PLEKHG5, AASS, MEAF6, GALNT6, RNMT, AK1, SCMH1, PITPNM3, MRPL28, DENND5B, L1CAM, SFN, CELF1, SRCIN1, RAC2, TMEM80, ZNF555, POFUT3, GAB3, KLHL8, WDR45, TPX2, SORBS1,
PTGFRN, WNK4, CAB39L, TBK1, MLPH, C16orf90, FERMT1, RAB30, DICER1, PPIE, ZBTB43, TRDMT1, SF3A3, PDE2A, TUBGCP5, MEGF11, IQSEC1, UBQLNL, TRIM56, SERPINF2, RFNG, YAF2, PLXNA4, CAMK2A, WDR36,
ACVRL1, NNT, AGPAT5, NSMF, SMOX, REPIN1, PXDC1, ARAF, CNOT4, SLC4A1, STK25, TRMT5, SELENOI, TOMM20, DCUN1D5, CAVIN1, DLGAP3, DVL1, SKP1, LARS2, HCAR1, F8, DOK6, MAVS, ZBTB40,
MED14, EMILIN3, KLHL6, IDH3G, SP7, ZNF618, SNAP23, SNAPC2, LY9, ADAM12, SCAMP4, PRAM1, EXOC4, LGALS3BP, SLC44A2, OPA3, USP29, PNPLA3, TGM2, POLH, MACF1, FANK1, BKGD, CRIP2, TRIM68,
LEAP2, RBFA, KLF15, ACAD8, PATE4, NIPBL, DIO2, SLC35F1, TEDC1, FHDC1, PLEKHO2, COPZ2, MAL2, CLDN19, GPR153, MAD2L2, MTMR3, MEGF8, MAGEA5P, SCRT2, SLC12A4, GRHL3, REXO1L1P, PAFAH1B2, PRDM16,
TNFAIP2, DLG2, PYCR1, ACOX1, PRKCB, MELTF, ARMC10, SFT2D3, RAPGEFL1, OR7D2, GALNT4, KLF13, PLEKHM3, TSPYL4, CPLX2, PADI4, ZNF765, ZNF526, DUSP3, RFX7, MMS22L, FRMPD4, XKR7, CSDC2, NAA38,
CCDC169-SOHLH2, NKIRAS2, CD47, ECHDC1, CSRNP2, PRUNE1, ETS1, BAP1, RUNX1, TNNI1, SFXN3, BAALC, TRPC6, LMBR1L, BCL2L13, RALGPS2, ZNF282, TFCP2L1, TM7SF3, MCC, RAB11FIP4, TVP23C, SULT2A1, RCOR1, GRAP,
USP13, POLR2C, ABAT, CABP5, SZRD1, BCAN, ZFP91, ZNF148, SAP30BP, SHISA4, SORD, OBSL1, ZBTB21, EVPL, MAU2, CHD3, IFITM10, GIMAP5, ITIH6, RALY, SLC7A14, DPYSL5, PRELP, GRAMD4, BAHD1,
HPS4, EPN1, PLXNA1, SLC6A6, PDE12, RNF182, CHTF8, ARTN, TMEM212, RASA4, KCNJ6, SLC16A10, TRPM6, UTP14C, TNS1, KDELR1, SORCS1, ARID2, NPTX1, ZBTB47, TOMM40L, ABHD12, PFKFB4, UNC119, ST3GAL1,
COL9A2, AGO1, UVRAG, CD200, CHMP1A, TREML4, ANKLE2, CIMAP1D, ERN2, IL22RA2, CRTC3, AK2, BRIP1, DNAJC5G, EIPR1, SCN8A, FIGNL2, HIPK2, JPH3, APRG1, LPCAT1, TUBB, SYNGR1, BTNL9, USP32,
CNPY4, OXNAD1, TK1, SLC35E2A, TSHZ2, ARL17A, ENSA, ZNF155, VMA12, ZFP14, RND2, DDI1, PDLIM5, TMPRSS4, SLC25A32, ARID4A, FAM20A, HIC2, SEC22A, PRKCA, REM1, ASB2, ABCG4, CD93, YKT6,
GATA2, AIFM3, VIPR1, SLC35B2, TKFC, ELMO2, NOL3, EHD2, C1orf226, GMPPB, CEP85, ZNF501, RNF43, CHCHD7, CLCC1, CENPO, NKD1, SHISA6, DCAF4L2, TAF1L, PNPLA4, FAM222A, TAFA2, CDK2, SHC3,
SAMD9L, PLEKHG2, USP9X, RAB21, GRIA4, ISOC2, CUEDC2, FGD4, POLK, NTRK3, SAR1B, SPSB1, TSC1, MKRN1, ZNF711, POLR2A, POU2F1, RARG, NPC1L1, KDM4C, CMKLR1, C10orf71, C10orf105, SLC7A6, SNX27,
CHRDL1, HMX1, FKBP5, AICDA, HEATR6, ZBTB4, HMGCS2, HIF1AN, CXorf38, ITGB1BP1
